Organism: Mus musculus
Source: miEAA, GO Annotations indirect mature

microRNAs (15):
mmu-miR-124-3p mmu-miR-133a-3p mmu-miR-136-5p mmu-miR-145a-5p mmu-miR-149-5p mmu-miR-1a-3p mmu-miR-24-3p mmu-miR-301b-3p mmu-miR-324-3p mmu-miR-330-5p mmu-miR-340-5p mmu-miR-344f-3p mmu-miR-3470b mmu-miR-377-3p mmu-miR-425-5p

microRNA set: Golgi transport complex (GO:0017119)
